Organism: Sus scrofa
Source: Gene Ontology annotations
Aspect: biological process
Evidence codes: IEA electronic annotation

Genes annotated directly (2):
- LAMP2 (lysosomal associated membrane protein 2): involved in, IEA
- HSPA8 (heat shock protein family A (Hsp70) member 8): involved in, IEA

Further genes annotated to more specific terms (1):
- CLU (clusterin)

GO term: chaperone-mediated autophagy
The autophagy process which begins when chaperones and co-chaperones recognize a target motif and unfold the substrate protein. The proteins are then transported to the lysosome where they are degraded.
Identifier: GO:0061684
Synonyms: chaperone-assisted selective autophagy
Parent terms: is a autophagy; is a protein catabolic process
Child terms with annotated genes: protein targeting to lysosome involved in chaperone-mediated autophagy (3)
